Organism: Mus musculus
Source: Gene Ontology annotations
Aspect: molecular function
Evidence codes: IBA biological aspect of ancestor; IEA electronic annotation; ISO sequence orthology; ISS sequence or structural similarity

Genes annotated directly (3):
- Inpp5j (inositol polyphosphate 5-phosphatase J): enables, IBA
- Inpp5k (inositol polyphosphate 5-phosphatase K): enables, ISS; IBA; IEA; ISO; 1 more
- Minpp1: enables, ISS; IEA; ISO

Further genes annotated to more specific terms (11):
Inpp1, Inpp4a, Inpp4b, Inpp5a, Inpp5b, Inpp5d, Inpp5e, Inppl1, Ocrl, Synj1, Synj2

GO term: inositol trisphosphate phosphatase activity
Catalysis of the reaction: myo-inositol trisphosphate + H2O = myo-inositol bisphosphate + phosphate.
Identifier: GO:0046030
Synonyms: IP(3) phosphatase activity; IP3 phosphatase activity
Parent terms: is a inositol phosphate phosphatase activity
Child terms with annotated genes: inositol-polyphosphate 5-phosphatase activity (10); inositol-1,3,4-trisphosphate 4-phosphatase activity (2); inositol-1,3,4-trisphosphate 1-phosphatase activity (1)
